# delta-Thalassemia

Organism: Homo sapiens
Source: DisGeNET, all sources
Class: Disease or Syndrome

Score 0.1 to 0.3 (1):
HBD

Score below 0.1, mostly text-mined (6):
HBA2, HBA1, HBB, PSMB6, YY1, DLL1

UMLS: C0271990
